Set: NUGC3 STOMACH
Species: Homo sapiens
Database: Enrichr library Cancer Cell Line Encyclopedia
Set type: genes highly expressed in a cancer cell line relative to other lines
Resource: https://portals.broadinstitute.org/ccle/home

Genes (95):
ADAM30, ADAM8, ADAMTS12, ALPP, ANGPT2, APLF, ATF6B, C1QTNF6, C4BPB, CACNG6, CCL20, CD99P1, CLDN6, CNBD1, CPED1, CST8, CYB5R5, DDX53, EIF2S2, FAM186A, FCN2, FILIP1, FMO6P, GBP5, GLRA1,
GPKOW, GPRC6A, H19, HOXB8, HSD11B1, HTR1D, IL1A, IL1B, IL37, IRGM, KISS1, KRTAP2-1, LHX5, LINC00485, LOC100130938, LOC100131354, LOC100288198, LOC100505715, LOC100505727, LOC100506271, LOC100506930, LOC100507221, LOC100507330, LOC100652824, LOC729121,
LYPD5, MAGEB2, MIR205, MMP9, MSR1, MYEOV, NLRP5, OR51B4, PCDHB15, PICSAR, PIWIL1, POLM, PRDM11, PRICKLE3, RSPH3, SLC22A1, SLC27A4, SLITRK1, SMPD2, SOX30, SSMEM1, THBD, TNFSF18, TRAF2, TRIML2,
TSGA13, TSNARE1, UPK2, UTS2, VNN1, VSTM1, XG, XGY2, ZBTB12, ZNF280A, ZNF283, ZNF345, ZNF391, ZNF404, ZNF470, ZNF540, ZNF570, ZNF571, ZNF607, ZNF891
